# HSF2 (heat shock transcription factor 2)

Organism: Homo sapiens
Source: ChEA3 tissue library, all tissues
Content: genes co-expressed with the factor in samples of this tissue

Co-expressed genes (300):
STK31, MLLT11, DCAF4L1, DDX4, FNBP1L, SPO11, NREP, HDAC2, SHCBP1L, MATR3, CRMP1, TUBA1A, GSTA4, YWHAQ, SYCP1, WASF1, MAGEB2, ATAT1, TDRD9, OBI1, KIFAP3, ZFAND6, MAGEB16, SPATA22, PFN2,
DAZL, C14orf39, SOX11, AC004381.6, SRP9, HOXD1, TERF2IP, CEP57, BTF3L4, TDRD6, PIWIL4, VBP1, DLX6, WDR47, FEZ1, STMN1, HSDL1, GNG2, MAPK10, CXADR, ZNF311, C5orf47, HNRNPDL, CEP170, HERC5,
TUBB2B, PTBP2, TEX11, ZNF569, EIF1B, ZNF714, UBE2E3, MARCHF6, KDM5B, INA, JPT1, PGAP1, DPYSL5, SLC16A14, RCN2, YTHDF2, DZIP3, SMC3, PCDHB2, WSB1, PAFAH1B3, NUDT21, RAD51AP2, MORF4L1, C18orf32,
PSMA8, PJA1, CDKN2AIP, MAP2, SSBP2, ZNF585A, ACTL6B, TCEAL7, KIF3A, SLC25A31, MORF4L2, PIK3R3, FXYD6, CALM2, DCAF12L1, SRSF12, SVBP, NUP93, REEP1, RUFY3, FZD3, TUBB2BP1, RTN1, NAP1L3, MAGED4B,
TRIM36, CD200, BLCAP, STRAP, AMPH, JAKMIP2, SMC1B, ATXN10, ANKRD46, HFM1, USP11, ZCWPW1, MEAF6, DLX1, ELAVL2, MACROH2A2, RGPD1, KLHL28, TTC3, ZNF286B, ATL1, DMRTC2, GET1, SKP1, KLHL7,
BEX4, BRD8, NGRN, RAB3IP, GDAP1, RBM46, RP11-539G18.1, TAF7, AASDHPPT, DYNC1I2, PSPHP1, DNAJA1, TPGS2, ATF7IP, RP11-15K19.2, UBE3A, CTB-50E14.5, ST8SIA2, CH507-216K13.1, TMSB15A, PARP2, MAGED1, PKIA, TUBB2A, KMT2E,
ZNF75BP, DCTN4, MAGEL2, BEX1, RTN3, ZNF451, ENAH, ZNF708, TUBB3, ZNF253, KBTBD6, KLC1, RAB1A, PAK5, HNRNPH3, IQCB1, ARMC8, EXOC5, MAEL, PPP1R9A, RBBP4, MRFAP1L1, ZNF682, ATAD1, TDRKH,
SLC30A9, NOL4, SMARCE1, PHIP, GABARAPL2, DYNC1LI1, ZNF484, LNPK, NUDT11, EPHA3, ANHX, SERINC1, HNRNPLL, CEP170P1, UBA6, STAU2, ARMH4, NAE1, PCMT1, TXNDC16, GNAI3, RP11-17M15.2, HACD3, CNTNAP2, KIF21A,
HLTF, DLX5, PSMD10, SETBP1, ITFG1, IP6K2, EPHA4, ZDHHC17, UBE2D1, TMEM35A, FBXL2, MAP1B, EID1, IFT81, SMARCAD1, CCT2, RRAGB, RAB2A, USP33, SRP14, SYCP3, GDAP1L1, FAM110B, CCDC90B, USP6,
RNF2, KCNV2, TET1, ZNF804B, CCT8, NUTM1, DLX2, KLHL9, TRAM1L1, DNAJB6, VDAC3, NUDT10, FAM229B, ATXN7L3B, STOX2, TMEM67, LRRC49, HNRNPR, CIBAR1, SGIP1, TEX12, ZNF33A, CDH2, UFSP2, RO60,
SMIM18, CBX5, SLC32A1, CAPRIN2, ZBTB33, ZKSCAN2, SBNO1, GAD1, PNMA1, DDX5, ZNF25, RAB9B, MAJIN, NDST4, TAGLN3, ZC2HC1A, UBE2V2, SP9, SEC61A2, PHF6, RP11-296A16.1, CCDC112, CLASP2, ZNF285, C1orf52,
SARAF, TM2D3, PDE1A, USP47, ASXL3, KPNA3, MOB4, WDR48, PTGES3, PRPSAP2, ZNF197, SCOC, ZNF22, EIF4G2, CCDC150, ZNF711, MAPK8, TSC22D1, FAM241B, NSG1, HDGFL1, GTF3C3, CTNNA2, MYEF2, RP11-403B2.10
